spinocerebellar ataxia 10
Saccharomyces cerevisiae S288C, Alliance of Genome Resources disease annotations

An autosomal dominant cerebellar ataxia that is characterized by gait ataxia, upper-limb ataxia, dysarthria and dysphagia, has material basis in mutation in the ATXN10 gene.

Identifier: DOID:0050960
Synonyms: ATXN10-RELATED DISORDER; SCA10; spinocerebellar ataxia type 10
Parent terms: is a autosomal dominant cerebellar ataxia
Evidence codes: IEA electronic annotation

Associated genes (1):
- CTR86 (Ctr86p): implicated via orthology, IEA based on ATXN10 (Hsa)
